Organism: Caenorhabditis elegans
Source: WormEnrichr library Coexpression Predicted GO Biological Process 2018
Set type: genes predicted for the term from their co-expression with genes already linked to it

Genes (200):
aat-3, csk-1, atg-9, sax-3, dep-1, dpy-22, dys-1, afd-1, lin-13, lem-2, spk-1, daf-19, F55F10.1, cdc-25.2, lam-1, cdh-3, vav-1, kpc-1, syd-2, pat-3, top-2, hpo-11, smc-4, mtm-3, pop-1,
swsn-1, egl-27, zfp-1, let-765, hbl-1, pole-1, toca-1, trr-1, syg-1, vab-10, cbp-1, lgl-1, cdh-4, clr-1, jac-1, elks-1, let-526, scc-2, tub-2, lam-2, sam-10, lrp-2, gpb-1, cls-3, F14B4.1,
rho-1, tbc-9, set-26, unc-70, magi-1, tol-1, pezo-1, crb-1, pac-1, spt-5, tln-1, unc-40, apa-2, unc-26, gex-3, sup-37, prp-8, sma-1, cam-1, tam-1, mel-11, cnt-2, rin-1, mrck-1, wve-1,
tftc-1, rbc-1, ced-11, mab-20, ttc-7, snrp-200, cpt-1, eel-1, mbk-2, atm-1, nsy-1, rga-4, hecd-1, shn-1, sec-16A.2, epi-1, zoo-1, sdc-3, ama-1, daf-2, sel-2, myrf-2, unc-116, phkb-1, zag-1,
mig-10, unc-44, sup-26, pqn-80, coh-1, ajm-1, spc-1, ebp-1, ani-1, arid-1, vab-1, tsg-101, let-711, unc-53, fzr-1, clec-78, daf-8, unc-16, pkn-1, let-418, apc-17, sur-2, nhl-2, col-99, depd-5,
lrk-1, spat-3, unc-71, jmjd-3.1, cmtr-1, dpy-27, daf-1, npp-3, emb-5, src-1, plx-2, hmr-1, plx-1, vps-15, tbc-13, unc-33, lin-59, dgn-1, hmp-1, lit-1, ptp-3, egl-30, efn-4, wnk-1, mel-28,
scc-3, zfh-2, set-16, egl-46, zyg-9, pha-4, ddr-1, dhhc-8, sea-2, dlg-1, gei-4, hst-3.2, ten-1, vps-11, lin-36, lrch-1, nurf-1, gck-4, sfa-1, sma-9, ldb-1, gex-2, lat-1, R09E10.5, mep-1,
syg-2, lin-17, cand-1, rbr-2, grdn-1, ebax-1, fmi-1, madd-2, rpm-1, vps-50, unc-73, ssl-1, sax-7, chd-3, sax-2, unc-5, hlb-1, dpy-28, xrn-1, unc-84, unc-34, lin-38, snf-6, etr-1, sor-1

Gene list: asymmetric stem cell division (GO:0098722)
